Disease: Early-onset sutural cataract
Species: Homo sapiens
Database: Orphanet rare diseases and associated genes
Identifier: ORPHA:98985
Parent terms: is a Early-onset zonular cataract

Associated genes (6):
- CRYBB2 (crystallin beta B2): disease-causing germline mutation(s), PMID:11424921
- BFSP2 (beaded filament structural protein 2): disease-causing germline mutation(s), PMID:17200662
- CRYBA1 (crystallin beta A1): disease-causing germline mutation(s), PMID:9788845
- CRYGS (crystallin gamma S): disease-causing germline mutation(s), PMID:18587492 PMID:16141006
- MIP (major intrinsic protein of lens fiber): disease-causing germline mutation(s), PMID:20361015 PMID:24405844
- GJA8 (gap junction protein alpha 8): disease-causing germline mutation(s), PMID:18587493
